Organism: Saccharomyces cerevisiae S288C
Source: Gene Ontology annotations
Aspect: biological process
Further genes annotated only to more specific terms: 522
Evidence codes: IBA biological aspect of ancestor; IDA direct assay; IEA electronic annotation; IMP mutant phenotype

Genes annotated directly (12):
- CSL4 (exosome non-catalytic core subunit CSL4): involved in, IDA PMID:17174896; IEA
- DIS3 (exosome catalytic subunit DIS3): involved in, IDA PMID:17174896
- MTR3 (exosome non-catalytic core subunit MTR3): involved in, IDA PMID:17174896
- RPM2 (ribonuclease P): involved in, IMP PMID:11522833; IBA
- RRP4 (exosome non-catalytic core subunit RRP4): involved in, IDA PMID:17174896
- RRP40 (exosome non-catalytic core subunit RRP40): involved in, IDA PMID:17174896
- RRP42 (exosome non-catalytic core subunit RRP42): involved in, IDA PMID:17174896
- RRP43 (exosome non-catalytic core subunit RRP43): involved in, IDA PMID:17174896
- RRP45 (exosome non-catalytic core subunit RRP45): involved in, IDA PMID:17174896; IEA
- RRP46 (exosome non-catalytic core subunit RRP46): involved in, IDA PMID:17174896
- RRP6 (exosome nuclease subunit RRP6): involved in, IDA PMID:17174896; IEA
- SKI6 (exosome non-catalytic core subunit SKI6): involved in, IDA PMID:17174896

Genes annotated directly: involved in, IEA (108):
- SNR52 (ncRNA)
- SNR161 (ncRNA)
- SNR79 (ncRNA)
- SMD3 (mRNA splicing protein SMD3)
- MRPL15 (mitochondrial 54S ribosomal protein mL57 MRPL15)
- SNR189 (ncRNA)
- SNR62 (ncRNA)
- SNR60 (ncRNA)
- SNR43 (ncRNA)
- SNR8 (ncRNA)
- GRC3 (polynucleotide 5'-hydroxyl-kinase)
- POP7 (ribonuclease P/MRP protein subunit POP7)
- SNR47 (ncRNA)
- SNR67 (ncRNA)
- CBF5 (pseudouridine synthase CBF5)
- SNR63 (ncRNA)
- SNR13 (ncRNA)
- SNR85 (ncRNA)
- TRM2 (tRNA (uracil(54)-C(5))-methyltransferase)
- SNR76 (ncRNA)
- SNR9 (ncRNA)
- SNR36 (ncRNA)
- RRP5 (Rrp5p)
- SNR46 (ncRNA)
- SNR40 (ncRNA)
- SNR75 (ncRNA)
- SNR17A (ncRNA)
- UTP6 (snoRNA-binding rRNA-processing protein UTP6)
- SNR35 (ncRNA)
- DHR2 (RNA helicase)
- SNR68 (ncRNA)
- SNR73 (ncRNA)
- SNR56 (ncRNA)
- SNR54 (ncRNA)
- SNM1 (Snm1p)
- SNR81 (ncRNA)
- SNR70 (ncRNA)
- SNR77 (ncRNA)
- SNR5 (ncRNA)
- SNR53 (ncRNA)
- RCL1 (rRNA-processing endoribonuclease)
- SNR38 (ncRNA)
- PRP6 (U4/U6-U5 snRNP complex subunit PRP6)
- SNR18 (ncRNA)
- SNR72 (ncRNA)
- SNR30 (ncRNA)
- SNR39B (ncRNA)
- SNR191 (ncRNA)
- SNR84 (ncRNA)
- MRPL3 (mitochondrial 54S ribosomal protein mL44 MRPL3)
- SNR31 (ncRNA)
- SNR128 (ncRNA)
- SNR49 (ncRNA)
- SNR64 (ncRNA)
- PRP42 (mRNA splicing protein PRP42)
- SNR42 (ncRNA)
- SNR83 (ncRNA)
- SNR44 (ncRNA)
- SNR66 (ncRNA)
- SNR45 (ncRNA)
- SNR57 (ncRNA)
- SNR10 (ncRNA)
- SNR3 (ncRNA)
- SNR41 (ncRNA)
- CLF1 (Clf1p)
- SNR34 (ncRNA)
- POP4 (RNase P/RNase MRP complex subunit)
- SNR50 (ncRNA)
- SNR37 (ncRNA)
- RNT1 (ribonuclease III)
- LHP1 (tRNA maturation protein LHP1)
- SNR58 (ncRNA)
- SNR65 (ncRNA)
- PRP21 (Prp21p)
- ECM16 (ATP-dependent RNA helicase ECM16)
- NOP2 (rRNA (cytosine-C5-)-methyltransferase NOP2)
- SNR48 (ncRNA)
- SNR11 (ncRNA)
- CLP1 (cleavage polyadenylation factor subunit CLP1)
- PRP39 (Prp39p)
- SNR61 (ncRNA)
- SNR87 (ncRNA)
- SNR190 (ncRNA)
- CCA1 (tRNA adenylyltransferase)
- SMD1 (mRNA splicing protein SMD1)
- RPR2 (ribonuclease P protein subunit RPR2)
- TAD1 (tRNA-specific adenosine deaminase)
- PRP5 (DEAD-box RNA helicase PRP5)
- KRE33 (ribosome biosynthesis protein KRE33)
- SNR69 (ncRNA)
- SNR51 (ncRNA)
- SYF1 (mRNA splicing protein SYF1)
- SNR17B (ncRNA)
- SNR82 (ncRNA)
- PUS4 (pseudouridine synthase PUS4)
- SNR55 (ncRNA)
- SNR71 (ncRNA)
- SNR80 (ncRNA)
- TRM3 (tRNA (guanosine(18)-2'-O)-methyltransferase)
- SNR32 (ncRNA)
- LSM4 (U6 snRNA complex subunit LSM4)
- SNR4 (ncRNA)
- SNR33 (ncRNA)
- SNR78 (ncRNA)
- MRM1 (Mrm1p)
- SNR24 (ncRNA)
- RNA14 (cleavage polyadenylation factor subunit RNA14)
- SNR86 (ncRNA)

Genes annotated directly: involved in, IBA (4):
CCM1, FCF2, PET309, REX4

Complexes and other annotated entities (2):
- Nuclear/nucleolar exosome complex, DIS3-RRP6 variant: involved in, IDA PMID:17174896
- Cytoplasmic exosome complex, DIS3 variant: involved in, IDA PMID:17174896

GO term: RNA processing
Any process involved in the conversion of one or more primary RNA transcripts into one or more mature RNA molecules.
Identifier: GO:0006396
Parent terms: is a primary metabolic process; part of gene expression; part of RNA biosynthetic process
Child terms with annotated genes: tRNA-type intron splice site recognition and cleavage (4); mitochondrial RNA processing (24); RNA 5'-end processing (74); rRNA processing (363); mRNA processing (187); tRNA processing (133); RNA splicing (149); snRNA processing (29); RNA 3'-end processing (70); sno(s)RNA processing (44); regulatory ncRNA processing (4)
